Organism: Bos taurus
Source: Gene Ontology annotations
Aspect: biological process
Evidence codes: IBA biological aspect of ancestor; IEA electronic annotation; ISS sequence or structural similarity

Genes annotated directly (1):
- POU4F2 (POU class 4 homeobox 2): involved in, ISS

Genes annotated directly: involved in, IEA (6):
CHD7, ZNF513, SLC1A1, CALB1, DLL1, DCX

Genes annotated directly: involved in, IBA (8):
- PAX6 (paired box 6)
- SAXO6 (stabilizer of axonemal microtubules 6)
- RP1L1 (RP1 like 1)
- RP1 (RP1 axonemal microtubule associated)
- CNGA3 (cyclic nucleotide gated channel subunit alpha 3)
- RD3 (RD3 regulator of GUCY2D)
- PDE6A (phosphodiesterase 6A)
- PDE6B (phosphodiesterase 6B)

Further genes annotated to more specific terms (33):
- ACTL6A (actin like 6A)
- ACVRL1 (activin A receptor like type 1)
- ATOH7 (atonal bHLH transcription factor 7)
- BMPR2 (bone morphogenetic protein receptor type 2)
- CLDN19 (claudin 19)
- CLDN3 (claudin 3)
- CRB1 (crumbs cell polarity complex component 1)
- CRB2 (crumbs cell polarity complex component 2)
- CYP1B1 (cytochrome P450 family 1 subfamily B member 1)
- GPM6A (glycoprotein M6A)
- HIPK2 (homeodomain interacting protein kinase 2)
- LRP5 (LDL receptor related protein 5)
- MED1 (mediator complex subunit 1)
- MEGF11 (multiple EGF like domains 11)
- NEUROD1 (neuronal differentiation 1)
- NEUROD4 (neuronal differentiation 4)
- NRL (neural retina leucine zipper)
- PDGFRB (platelet derived growth factor receptor beta)
- PROM1 (prominin 1)
- PROX1 (prospero homeobox 1)
- PROX2 (prospero homeobox 2)
- PTF1A (pancreas associated transcription factor 1a)
- PTPRM (protein tyrosine phosphatase receptor type M)
- RORB (RAR related orphan receptor B)
- RS1 (retinoschisin 1)
- SAMD7 (sterile alpha motif domain containing 7)
- SDK2 (sidekick cell adhesion molecule 2)
- SMARCA4 (SWI/SNF related, matrix associated, actin dependent regulator of chromatin, subfamily a, member 4)
- SMARCD3 (SWI/SNF related, matrix associated, actin dependent regulator of chromatin, subfamily d, member 3)
- TBC1D32 (TBC1 domain family member 32)
- THY1 (Thy-1 cell surface antigen)
- TSPAN12 (tetraspanin 12)
- ZHX2 (zinc fingers and homeoboxes 2)

GO term: retina development in camera-type eye
The process whose specific outcome is the progression of the retina over time, from its formation to the mature structure. The retina is the innermost layer or coating at the back of the eyeball, which is sensitive to light and in which the optic nerve terminates.
Identifier: GO:0060041
Synonyms: retina development in camera-style eye
Parent terms: is a animal gross anatomical part developmental process; part of camera-type eye development
Child terms with annotated genes: retinal pigment epithelium development (4); neural retina development (23); retina morphogenesis in camera-type eye (21); retina vasculature development in camera-type eye (5)
